Cell type: Alveolar cell Type 1, Lung, Lung Adenocarcinoma
Species: Homo sapiens
Database: CellMarker 2.0
Cell Ontology: CL:0002062
Papers: Decoding the multicellular ecosystem of lung adenocarcinoma manifested as pulmonary subsolid nodules by single-cell RNA sequencing. Science advances 2021 (PMID 33571124) | Single-cell RNA sequencing reveals distinct tumor microenvironmental patterns in lung adenocarcinoma. Oncogene 2021 (PMID 34663877)
Tissue: Lung
Condition: Lung Adenocarcinoma

Marker genes (2):
- AGER (advanced glycosylation end-product specific receptor): experiment (PMID 33571124, 34663877)
- PDPN (podoplanin): experiment (PMID 34663877)
